# RUNX1

Organism: Homo sapiens
Source: miEAA, TransmiR Transcription factors precursor

microRNAs (1150):
hsa-let-7a-2, hsa-let-7e, hsa-let-7f-2, hsa-let-7g, hsa-let-7i, hsa-mir-1-1, hsa-mir-100, hsa-mir-101-1, hsa-mir-101-2, hsa-mir-10392, hsa-mir-10393, hsa-mir-10394, hsa-mir-10395, hsa-mir-10396a, hsa-mir-10397, hsa-mir-10398, hsa-mir-10399, hsa-mir-103a-1, hsa-mir-103a-2, hsa-mir-10400, hsa-mir-10522, hsa-mir-10523, hsa-mir-10525, hsa-mir-10526, hsa-mir-10527,
hsa-mir-106a, hsa-mir-106b, hsa-mir-107, hsa-mir-11401, hsa-mir-1179, hsa-mir-1180, hsa-mir-1181, hsa-mir-1182, hsa-mir-1183, hsa-mir-1184-1, hsa-mir-1184-2, hsa-mir-1184-3, hsa-mir-1199, hsa-mir-1200, hsa-mir-1203, hsa-mir-1204, hsa-mir-1205, hsa-mir-1206, hsa-mir-1207, hsa-mir-12114, hsa-mir-12115, hsa-mir-12119, hsa-mir-12122, hsa-mir-12124, hsa-mir-12125,
hsa-mir-12127, hsa-mir-12129, hsa-mir-12130, hsa-mir-12132, hsa-mir-12133, hsa-mir-12135, hsa-mir-12136, hsa-mir-1224, hsa-mir-1225, hsa-mir-1226, hsa-mir-1227, hsa-mir-1229, hsa-mir-1231, hsa-mir-1233-1, hsa-mir-1233-2, hsa-mir-1234, hsa-mir-1236, hsa-mir-1237, hsa-mir-1238, hsa-mir-124-1, hsa-mir-1243, hsa-mir-1244-1, hsa-mir-1244-2, hsa-mir-1248, hsa-mir-1249,
hsa-mir-1252, hsa-mir-1253, hsa-mir-1255a, hsa-mir-1255b-2, hsa-mir-1256, hsa-mir-1258, hsa-mir-125a, hsa-mir-125b-1, hsa-mir-126, hsa-mir-1260a, hsa-mir-1263, hsa-mir-1264, hsa-mir-1266, hsa-mir-1268b, hsa-mir-1271, hsa-mir-1273c, hsa-mir-1273h, hsa-mir-1276, hsa-mir-1278, hsa-mir-128-1, hsa-mir-128-2, hsa-mir-1281, hsa-mir-1284, hsa-mir-1285-1, hsa-mir-1286,
hsa-mir-1287, hsa-mir-1288, hsa-mir-1289-1, hsa-mir-1289-2, hsa-mir-1290, hsa-mir-1291, hsa-mir-1292, hsa-mir-1293, hsa-mir-1294, hsa-mir-1296, hsa-mir-1297, hsa-mir-1298, hsa-mir-1301, hsa-mir-1302-10, hsa-mir-1302-11, hsa-mir-1302-2, hsa-mir-1302-3, hsa-mir-1302-4, hsa-mir-1302-5, hsa-mir-1302-8, hsa-mir-1302-9, hsa-mir-1303, hsa-mir-1304, hsa-mir-1306, hsa-mir-1307,
hsa-mir-130a, hsa-mir-132, hsa-mir-1322, hsa-mir-133a-2, hsa-mir-1343, hsa-mir-135a-1, hsa-mir-135a-2, hsa-mir-135b, hsa-mir-137, hsa-mir-139, hsa-mir-140, hsa-mir-141, hsa-mir-142, hsa-mir-143, hsa-mir-144, hsa-mir-145, hsa-mir-1469, hsa-mir-146a, hsa-mir-146b, hsa-mir-1470, hsa-mir-147b, hsa-mir-148b, hsa-mir-150, hsa-mir-151a, hsa-mir-152,
hsa-mir-153-1, hsa-mir-1537, hsa-mir-1538, hsa-mir-1539, hsa-mir-155, hsa-mir-15a, hsa-mir-15b, hsa-mir-16-1, hsa-mir-16-2, hsa-mir-17, hsa-mir-181a-1, hsa-mir-181b-1, hsa-mir-181c, hsa-mir-181d, hsa-mir-182, hsa-mir-1825, hsa-mir-1843, hsa-mir-185, hsa-mir-186, hsa-mir-187, hsa-mir-188, hsa-mir-18a, hsa-mir-18b, hsa-mir-1908, hsa-mir-1909,
hsa-mir-191, hsa-mir-1910, hsa-mir-1911, hsa-mir-1912, hsa-mir-1913, hsa-mir-1914, hsa-mir-1915, hsa-mir-193a, hsa-mir-195, hsa-mir-196a-2, hsa-mir-196b, hsa-mir-1972-1, hsa-mir-1972-2, hsa-mir-1976, hsa-mir-198, hsa-mir-199a-1, hsa-mir-199b, hsa-mir-19a, hsa-mir-19b-1, hsa-mir-19b-2, hsa-mir-200c, hsa-mir-208a, hsa-mir-20a, hsa-mir-20b, hsa-mir-21,
hsa-mir-210, hsa-mir-211, hsa-mir-2110, hsa-mir-2114, hsa-mir-212, hsa-mir-218-1, hsa-mir-218-2, hsa-mir-219a-1, hsa-mir-22, hsa-mir-221, hsa-mir-223, hsa-mir-224, hsa-mir-2276, hsa-mir-2277, hsa-mir-2278, hsa-mir-2355, hsa-mir-2392, hsa-mir-23a, hsa-mir-23b, hsa-mir-23c, hsa-mir-24-1, hsa-mir-24-2, hsa-mir-2467, hsa-mir-25, hsa-mir-2682,
hsa-mir-26a-1, hsa-mir-26b, hsa-mir-27a, hsa-mir-27b, hsa-mir-28, hsa-mir-2861, hsa-mir-2909, hsa-mir-296, hsa-mir-298, hsa-mir-29b-2, hsa-mir-29c, hsa-mir-301a, hsa-mir-3064, hsa-mir-30a, hsa-mir-30b, hsa-mir-30c-1, hsa-mir-30c-2, hsa-mir-30d, hsa-mir-30e, hsa-mir-31, hsa-mir-3115, hsa-mir-3116-1, hsa-mir-3117, hsa-mir-3119-2, hsa-mir-3120,
hsa-mir-3121, hsa-mir-3122, hsa-mir-3124, hsa-mir-3125, hsa-mir-3127, hsa-mir-3128, hsa-mir-3130-2, hsa-mir-3132, hsa-mir-3133, hsa-mir-3134, hsa-mir-3135a, hsa-mir-3136, hsa-mir-3137, hsa-mir-3138, hsa-mir-3139, hsa-mir-3140, hsa-mir-3142, hsa-mir-3143, hsa-mir-3146, hsa-mir-3147, hsa-mir-3150a, hsa-mir-3150b, hsa-mir-3151, hsa-mir-3153, hsa-mir-3154,
hsa-mir-3155a, hsa-mir-3157, hsa-mir-3159, hsa-mir-3160-1, hsa-mir-3162, hsa-mir-3163, hsa-mir-3164, hsa-mir-3165, hsa-mir-3166, hsa-mir-3167, hsa-mir-3171, hsa-mir-3173, hsa-mir-3174, hsa-mir-3175, hsa-mir-3176, hsa-mir-3177, hsa-mir-3178, hsa-mir-3179-1, hsa-mir-3179-2, hsa-mir-3179-3, hsa-mir-3180-1, hsa-mir-3180-2, hsa-mir-3180-3, hsa-mir-3180-4, hsa-mir-3180-5,
hsa-mir-3181, hsa-mir-3183, hsa-mir-3184, hsa-mir-3186, hsa-mir-3187, hsa-mir-3188, hsa-mir-3190, hsa-mir-3191, hsa-mir-3192, hsa-mir-3193, hsa-mir-3194, hsa-mir-3197, hsa-mir-3198-1, hsa-mir-3198-2, hsa-mir-3199-2, hsa-mir-32, hsa-mir-3200, hsa-mir-3202-1, hsa-mir-3202-2, hsa-mir-320a, hsa-mir-320b-1, hsa-mir-320b-2, hsa-mir-320e, hsa-mir-324, hsa-mir-326,
hsa-mir-330, hsa-mir-335, hsa-mir-339, hsa-mir-33a, hsa-mir-33b, hsa-mir-340, hsa-mir-342, hsa-mir-345, hsa-mir-34a, hsa-mir-34b, hsa-mir-34c, hsa-mir-3605, hsa-mir-3609, hsa-mir-361, hsa-mir-3610, hsa-mir-3611, hsa-mir-3613, hsa-mir-3614, hsa-mir-3615, hsa-mir-3616, hsa-mir-3618, hsa-mir-362, hsa-mir-3620, hsa-mir-3622b, hsa-mir-363,
hsa-mir-3648-2, hsa-mir-3649, hsa-mir-3651, hsa-mir-3652, hsa-mir-3654, hsa-mir-3655, hsa-mir-3657, hsa-mir-3658, hsa-mir-365a, hsa-mir-3661, hsa-mir-3662, hsa-mir-3665, hsa-mir-3666, hsa-mir-3667, hsa-mir-3670-1, hsa-mir-3670-2, hsa-mir-3670-3, hsa-mir-3671, hsa-mir-3674, hsa-mir-3675, hsa-mir-3677, hsa-mir-3678, hsa-mir-3679, hsa-mir-3680-1, hsa-mir-3680-2,
hsa-mir-3681, hsa-mir-3682, hsa-mir-3684, hsa-mir-3686, hsa-mir-3688-2, hsa-mir-3690-1, hsa-mir-3690-2, hsa-mir-3691, hsa-mir-3692, hsa-mir-3714, hsa-mir-378a, hsa-mir-378d-2, hsa-mir-378e, hsa-mir-378i, hsa-mir-3907, hsa-mir-3908, hsa-mir-3909, hsa-mir-3912, hsa-mir-3913-1, hsa-mir-3916, hsa-mir-3917, hsa-mir-3920, hsa-mir-3922, hsa-mir-3925, hsa-mir-3926-1,
hsa-mir-3928, hsa-mir-3934, hsa-mir-3936, hsa-mir-3938, hsa-mir-3939, hsa-mir-3940, hsa-mir-3941, hsa-mir-3942, hsa-mir-3943, hsa-mir-3944, hsa-mir-3945, hsa-mir-3960, hsa-mir-3972, hsa-mir-3973, hsa-mir-3978, hsa-mir-423, hsa-mir-424, hsa-mir-425, hsa-mir-4254, hsa-mir-4256, hsa-mir-4257, hsa-mir-4258, hsa-mir-4259, hsa-mir-4260, hsa-mir-4263,
hsa-mir-4270, hsa-mir-4274, hsa-mir-4276, hsa-mir-4281, hsa-mir-4284, hsa-mir-4285, hsa-mir-4292, hsa-mir-4295, hsa-mir-4296, hsa-mir-4298, hsa-mir-4300, hsa-mir-4301, hsa-mir-4306, hsa-mir-4308, hsa-mir-4310, hsa-mir-4311, hsa-mir-4312, hsa-mir-4314, hsa-mir-4315-1, hsa-mir-4315-2, hsa-mir-4316, hsa-mir-4322, hsa-mir-4323, hsa-mir-4324, hsa-mir-4326,
hsa-mir-4329, hsa-mir-4420, hsa-mir-4422, hsa-mir-4423, hsa-mir-4424, hsa-mir-4425, hsa-mir-4427, hsa-mir-4428, hsa-mir-4432, hsa-mir-4434, hsa-mir-4435-1, hsa-mir-4435-2, hsa-mir-4436b-1, hsa-mir-4436b-2, hsa-mir-4437, hsa-mir-4438, hsa-mir-4439, hsa-mir-4440, hsa-mir-4441, hsa-mir-4442, hsa-mir-4444-1, hsa-mir-4445, hsa-mir-4446, hsa-mir-4448, hsa-mir-4449,
hsa-mir-4451, hsa-mir-4452, hsa-mir-4453, hsa-mir-4457, hsa-mir-4458, hsa-mir-4467, hsa-mir-4468, hsa-mir-4469, hsa-mir-4470, hsa-mir-4473, hsa-mir-4474, hsa-mir-4476, hsa-mir-4477a, hsa-mir-4477b, hsa-mir-4479, hsa-mir-448, hsa-mir-4480, hsa-mir-4482, hsa-mir-4485, hsa-mir-4486, hsa-mir-4487, hsa-mir-4489, hsa-mir-4492, hsa-mir-4496, hsa-mir-4497,
hsa-mir-4498, hsa-mir-4499, hsa-mir-449a, hsa-mir-449b, hsa-mir-449c, hsa-mir-4501, hsa-mir-4503, hsa-mir-4504, hsa-mir-4505, hsa-mir-4506, hsa-mir-4507, hsa-mir-4508, hsa-mir-450a-1, hsa-mir-450a-2, hsa-mir-450b, hsa-mir-4511, hsa-mir-4512, hsa-mir-4513, hsa-mir-4514, hsa-mir-4515, hsa-mir-4517, hsa-mir-4518, hsa-mir-4519, hsa-mir-451a, hsa-mir-452,
hsa-mir-4520-2, hsa-mir-4522, hsa-mir-4523, hsa-mir-4525, hsa-mir-4526, hsa-mir-4530, hsa-mir-4533, hsa-mir-4534, hsa-mir-4537, hsa-mir-4538, hsa-mir-4539, hsa-mir-454, hsa-mir-4540, hsa-mir-4632, hsa-mir-4633, hsa-mir-4634, hsa-mir-4635, hsa-mir-4637, hsa-mir-4638, hsa-mir-4639, hsa-mir-4640, hsa-mir-4641, hsa-mir-4642, hsa-mir-4644, hsa-mir-4645,
hsa-mir-4646, hsa-mir-4647, hsa-mir-4648, hsa-mir-4649, hsa-mir-4651, hsa-mir-4653, hsa-mir-4654, hsa-mir-4655, hsa-mir-4657, hsa-mir-4658, hsa-mir-4659a, hsa-mir-4660, hsa-mir-4663, hsa-mir-4664, hsa-mir-4665, hsa-mir-4666a, hsa-mir-4667, hsa-mir-4668, hsa-mir-4671, hsa-mir-4672, hsa-mir-4673, hsa-mir-4674, hsa-mir-4676, hsa-mir-4677, hsa-mir-4680,
hsa-mir-4681, hsa-mir-4684, hsa-mir-4685, hsa-mir-4687, hsa-mir-4688, hsa-mir-4690, hsa-mir-4692, hsa-mir-4695, hsa-mir-4696, hsa-mir-4698, hsa-mir-4699, hsa-mir-4700, hsa-mir-4706, hsa-mir-4707, hsa-mir-4708, hsa-mir-4709, hsa-mir-4710, hsa-mir-4712, hsa-mir-4713, hsa-mir-4714, hsa-mir-4715, hsa-mir-4720, hsa-mir-4721, hsa-mir-4722, hsa-mir-4723,
hsa-mir-4726, hsa-mir-4727, hsa-mir-4728, hsa-mir-4729, hsa-mir-4730, hsa-mir-4731, hsa-mir-4732, hsa-mir-4733, hsa-mir-4734, hsa-mir-4736, hsa-mir-4737, hsa-mir-4738, hsa-mir-4741, hsa-mir-4742, hsa-mir-4744, hsa-mir-4745, hsa-mir-4747, hsa-mir-4748, hsa-mir-4749, hsa-mir-4750, hsa-mir-4751, hsa-mir-4752, hsa-mir-4753, hsa-mir-4754, hsa-mir-4755,
hsa-mir-4757, hsa-mir-4758, hsa-mir-4760, hsa-mir-4761, hsa-mir-4762, hsa-mir-4764, hsa-mir-4765, hsa-mir-4767, hsa-mir-4769, hsa-mir-4771-2, hsa-mir-4772, hsa-mir-4774, hsa-mir-4775, hsa-mir-4777, hsa-mir-4779, hsa-mir-4781, hsa-mir-4782, hsa-mir-4783, hsa-mir-4784, hsa-mir-4785, hsa-mir-4786, hsa-mir-4787, hsa-mir-4794, hsa-mir-4795, hsa-mir-4796,
hsa-mir-4797, hsa-mir-4798, hsa-mir-4799, hsa-mir-4800, hsa-mir-4804, hsa-mir-484, hsa-mir-486-1, hsa-mir-488, hsa-mir-489, hsa-mir-491, hsa-mir-497, hsa-mir-4999, hsa-mir-499a, hsa-mir-5001, hsa-mir-5003, hsa-mir-5004, hsa-mir-5006, hsa-mir-5008, hsa-mir-5009, hsa-mir-500a, hsa-mir-500b, hsa-mir-501, hsa-mir-5010, hsa-mir-502, hsa-mir-503,
hsa-mir-5047, hsa-mir-505, hsa-mir-5087, hsa-mir-5088, hsa-mir-5089, hsa-mir-5090, hsa-mir-5091, hsa-mir-5092, hsa-mir-5093, hsa-mir-5094, hsa-mir-5187, hsa-mir-5188, hsa-mir-5189, hsa-mir-5190, hsa-mir-5191, hsa-mir-5192, hsa-mir-5193, hsa-mir-5194, hsa-mir-5196, hsa-mir-532, hsa-mir-542, hsa-mir-544b, hsa-mir-548aa-2, hsa-mir-548ac, hsa-mir-548ag-2,
hsa-mir-548am, hsa-mir-548an, hsa-mir-548aq, hsa-mir-548ar, hsa-mir-548as, hsa-mir-548at, hsa-mir-548au, hsa-mir-548aw, hsa-mir-548ax, hsa-mir-548b, hsa-mir-548bb, hsa-mir-548c, hsa-mir-548d-1, hsa-mir-548d-2, hsa-mir-548e, hsa-mir-548h-2, hsa-mir-548h-3, hsa-mir-548h-5, hsa-mir-548j, hsa-mir-548k, hsa-mir-548n, hsa-mir-548o, hsa-mir-548o-2, hsa-mir-548s, hsa-mir-548t,
hsa-mir-548v, hsa-mir-548z, hsa-mir-550a-1, hsa-mir-550a-2, hsa-mir-550a-3, hsa-mir-550b-1, hsa-mir-550b-2, hsa-mir-551a, hsa-mir-551b, hsa-mir-553, hsa-mir-554, hsa-mir-555, hsa-mir-556, hsa-mir-5571, hsa-mir-5572, hsa-mir-558, hsa-mir-5581, hsa-mir-5582, hsa-mir-5584, hsa-mir-5585, hsa-mir-5586, hsa-mir-5587, hsa-mir-5588, hsa-mir-559, hsa-mir-562,
hsa-mir-564, hsa-mir-567, hsa-mir-568, hsa-mir-5680, hsa-mir-5681a, hsa-mir-5682, hsa-mir-5683, hsa-mir-5684, hsa-mir-5687, hsa-mir-5688, hsa-mir-569, hsa-mir-5690, hsa-mir-5691, hsa-mir-5692c-2, hsa-mir-5695, hsa-mir-5696, hsa-mir-5697, hsa-mir-5698, hsa-mir-570, hsa-mir-5702, hsa-mir-5704, hsa-mir-5706, hsa-mir-571, hsa-mir-572, hsa-mir-574,
hsa-mir-575, hsa-mir-576, hsa-mir-577, hsa-mir-578, hsa-mir-5787, hsa-mir-579, hsa-mir-580, hsa-mir-581, hsa-mir-582, hsa-mir-583, hsa-mir-584, hsa-mir-585, hsa-mir-586, hsa-mir-588, hsa-mir-589, hsa-mir-590, hsa-mir-591, hsa-mir-593, hsa-mir-595, hsa-mir-596, hsa-mir-597, hsa-mir-600, hsa-mir-601, hsa-mir-604, hsa-mir-605,
hsa-mir-606, hsa-mir-6068, hsa-mir-607, hsa-mir-6070, hsa-mir-6071, hsa-mir-6074, hsa-mir-6075, hsa-mir-6077, hsa-mir-6079, hsa-mir-608, hsa-mir-6080, hsa-mir-6081, hsa-mir-6084, hsa-mir-6086, hsa-mir-6089-1, hsa-mir-6089-2, hsa-mir-609, hsa-mir-6090, hsa-mir-611, hsa-mir-612, hsa-mir-6124, hsa-mir-6125, hsa-mir-613, hsa-mir-6132, hsa-mir-614,
hsa-mir-616, hsa-mir-6165, hsa-mir-617, hsa-mir-618, hsa-mir-619, hsa-mir-620, hsa-mir-621, hsa-mir-623, hsa-mir-624, hsa-mir-625, hsa-mir-626, hsa-mir-628, hsa-mir-629, hsa-mir-630, hsa-mir-632, hsa-mir-634, hsa-mir-635, hsa-mir-636, hsa-mir-637, hsa-mir-638, hsa-mir-639, hsa-mir-640, hsa-mir-641, hsa-mir-642b, hsa-mir-643,
hsa-mir-644a, hsa-mir-646, hsa-mir-647, hsa-mir-648, hsa-mir-649, hsa-mir-650, hsa-mir-6501, hsa-mir-6502, hsa-mir-6504, hsa-mir-6505, hsa-mir-6506, hsa-mir-6508, hsa-mir-6509, hsa-mir-6511a-1, hsa-mir-6511b-1, hsa-mir-6511b-2, hsa-mir-6512, hsa-mir-6513, hsa-mir-6514, hsa-mir-6515, hsa-mir-6516, hsa-mir-652, hsa-mir-6529, hsa-mir-653, hsa-mir-658,
hsa-mir-659, hsa-mir-660, hsa-mir-661, hsa-mir-663a, hsa-mir-663b, hsa-mir-664a, hsa-mir-664b, hsa-mir-671, hsa-mir-6716, hsa-mir-6717, hsa-mir-6719, hsa-mir-6721, hsa-mir-6722, hsa-mir-6726, hsa-mir-6727, hsa-mir-6728, hsa-mir-6729, hsa-mir-6730, hsa-mir-6731, hsa-mir-6732, hsa-mir-6733, hsa-mir-6734, hsa-mir-6735, hsa-mir-6736, hsa-mir-6737,
hsa-mir-6738, hsa-mir-6739, hsa-mir-6740, hsa-mir-6741, hsa-mir-6742, hsa-mir-6743, hsa-mir-6745, hsa-mir-6746, hsa-mir-6747, hsa-mir-6748, hsa-mir-6749, hsa-mir-6750, hsa-mir-6751, hsa-mir-6753, hsa-mir-6754, hsa-mir-6755, hsa-mir-6756, hsa-mir-6757, hsa-mir-6758, hsa-mir-6759, hsa-mir-6761, hsa-mir-6762, hsa-mir-6763, hsa-mir-6764, hsa-mir-6765,
hsa-mir-6766, hsa-mir-6767, hsa-mir-6768, hsa-mir-6769a, hsa-mir-6769b, hsa-mir-6770-1, hsa-mir-6770-3, hsa-mir-6771, hsa-mir-6772, hsa-mir-6773, hsa-mir-6774, hsa-mir-6775, hsa-mir-6776, hsa-mir-6777, hsa-mir-6778, hsa-mir-6779, hsa-mir-6780a, hsa-mir-6780b, hsa-mir-6781, hsa-mir-6782, hsa-mir-6783, hsa-mir-6785, hsa-mir-6786, hsa-mir-6787, hsa-mir-6789,
hsa-mir-6790, hsa-mir-6791, hsa-mir-6793, hsa-mir-6794, hsa-mir-6796, hsa-mir-6797, hsa-mir-6798, hsa-mir-6799, hsa-mir-6800, hsa-mir-6801, hsa-mir-6802, hsa-mir-6803, hsa-mir-6804, hsa-mir-6805, hsa-mir-6806, hsa-mir-6807, hsa-mir-6808, hsa-mir-6810, hsa-mir-6811, hsa-mir-6812, hsa-mir-6813, hsa-mir-6814, hsa-mir-6816, hsa-mir-6817, hsa-mir-6818,
hsa-mir-6819, hsa-mir-6820, hsa-mir-6821, hsa-mir-6822, hsa-mir-6823, hsa-mir-6824, hsa-mir-6825, hsa-mir-6826, hsa-mir-6827, hsa-mir-6828, hsa-mir-6829, hsa-mir-6830, hsa-mir-6831, hsa-mir-6832, hsa-mir-6833, hsa-mir-6835, hsa-mir-6836, hsa-mir-6837, hsa-mir-6838, hsa-mir-6840, hsa-mir-6842, hsa-mir-6843, hsa-mir-6844, hsa-mir-6845, hsa-mir-6846,
hsa-mir-6847, hsa-mir-6848, hsa-mir-6849, hsa-mir-6850, hsa-mir-6851, hsa-mir-6852, hsa-mir-6853, hsa-mir-6854, hsa-mir-6855, hsa-mir-6856, hsa-mir-6857, hsa-mir-6858, hsa-mir-6859-1, hsa-mir-6859-3, hsa-mir-6860, hsa-mir-6861, hsa-mir-6862-1, hsa-mir-6862-2, hsa-mir-6863, hsa-mir-6864, hsa-mir-6865, hsa-mir-6866, hsa-mir-6867, hsa-mir-6868, hsa-mir-6869,
hsa-mir-6870, hsa-mir-6871, hsa-mir-6874, hsa-mir-6875, hsa-mir-6876, hsa-mir-6877, hsa-mir-6878, hsa-mir-6879, hsa-mir-6880, hsa-mir-6881, hsa-mir-6882, hsa-mir-6883, hsa-mir-6884, hsa-mir-6885, hsa-mir-6887, hsa-mir-6888, hsa-mir-6889, hsa-mir-6891, hsa-mir-6892, hsa-mir-6893, hsa-mir-6894, hsa-mir-6895, hsa-mir-7-1, hsa-mir-7-2, hsa-mir-7-3,
hsa-mir-708, hsa-mir-7106, hsa-mir-7107, hsa-mir-7108, hsa-mir-7109, hsa-mir-711, hsa-mir-7110, hsa-mir-7111, hsa-mir-7112, hsa-mir-7114, hsa-mir-7150, hsa-mir-7152, hsa-mir-7155, hsa-mir-7156, hsa-mir-7160, hsa-mir-7161, hsa-mir-7162, hsa-mir-718, hsa-mir-744, hsa-mir-760, hsa-mir-761, hsa-mir-762, hsa-mir-764, hsa-mir-765, hsa-mir-766,
hsa-mir-770, hsa-mir-7703, hsa-mir-7704, hsa-mir-7705, hsa-mir-7706, hsa-mir-7843, hsa-mir-7844, hsa-mir-7845, hsa-mir-7846, hsa-mir-7847, hsa-mir-7848, hsa-mir-7849, hsa-mir-7850, hsa-mir-7851, hsa-mir-7852, hsa-mir-7853, hsa-mir-7854, hsa-mir-7855, hsa-mir-7856, hsa-mir-7973-2, hsa-mir-7974, hsa-mir-7976, hsa-mir-7978, hsa-mir-8052, hsa-mir-8055,
hsa-mir-8057, hsa-mir-8063, hsa-mir-8064, hsa-mir-8066, hsa-mir-8072, hsa-mir-8074, hsa-mir-8075, hsa-mir-8076, hsa-mir-8077, hsa-mir-8078, hsa-mir-8081, hsa-mir-8082, hsa-mir-8083, hsa-mir-8085, hsa-mir-8086, hsa-mir-8089, hsa-mir-873, hsa-mir-874, hsa-mir-876, hsa-mir-877, hsa-mir-887, hsa-mir-9-1, hsa-mir-9-2, hsa-mir-9-3, hsa-mir-922,
hsa-mir-92a-1, hsa-mir-92a-2, hsa-mir-92b, hsa-mir-93, hsa-mir-933, hsa-mir-937, hsa-mir-938, hsa-mir-939, hsa-mir-940, hsa-mir-941-1, hsa-mir-941-2, hsa-mir-941-3, hsa-mir-941-4, hsa-mir-941-5, hsa-mir-942, hsa-mir-943, hsa-mir-944, hsa-mir-95, hsa-mir-98, hsa-mir-9898, hsa-mir-9901, hsa-mir-9902-2, hsa-mir-9983, hsa-mir-9986, hsa-mir-99b
